Gene list: MEHMO syndrome ORPHA:85282
Species: Homo sapiens
Database: Enrichr library Orphanet Augmented 2021
Set type: genes associated with a disease
Resource: http://www.orphadata.org/

Genes (101):
- BTF3 (basic transcription factor 3)
- ILF2 (interleukin enhancer binding factor 2)
- LARS1 (leucyl-tRNA synthetase 1)
- DHX15 (DEAH-box helicase 15)
- NUP160 (nucleoporin 160)
- RPS3A (ribosomal protein S3A)
- ANAPC1 (anaphase promoting complex subunit 1)
- NONO (non-POU domain containing octamer binding)
- KPNB1 (karyopherin subunit beta 1)
- NAA15 (N-alpha-acetyltransferase 15, NatA auxiliary subunit)
- DARS2 (aspartyl-tRNA synthetase 2, mitochondrial)
- LRPPRC (leucine rich pentatricopeptide repeat containing)
- RPL26 (ribosomal protein L26)
- SF3A3 (splicing factor 3a subunit 3)
- FANCI (FA complementation group I)
- RBM12 (RNA binding motif protein 12)
- EIF3D (eukaryotic translation initiation factor 3 subunit D)
- HNRNPC (heterogeneous nuclear ribonucleoprotein C)
- EIF3E (eukaryotic translation initiation factor 3 subunit E)
- RPL4 (ribosomal protein L4)
- MRPS27 (mitochondrial ribosomal protein S27)
- RPSA (ribosomal protein SA)
- NOL11 (nucleolar protein 11)
- SF3B3 (splicing factor 3b subunit 3)
- SUPT16H (SPT16 homolog, facilitates chromatin remodeling subunit)
- WDR43 (WD repeat domain 43)
- WDR75 (WD repeat domain 75)
- RBBP7 (RB binding protein 7, chromatin remodeling factor)
- RPS17 (ribosomal protein S17)
- EIF3H (eukaryotic translation initiation factor 3 subunit H)
- XRN2 (5'-3' exoribonuclease 2)
- NPM1 (nucleophosmin 1)
- TXLNG (taxilin gamma)
- CNOT1 (CCR4-NOT transcription complex subunit 1)
- RPL10A (ribosomal protein L10a)
- EPRS1 (glutamyl-prolyl-tRNA synthetase 1)
- RPL14 (ribosomal protein L14)
- ACTL6A (actin like 6A)
- INTS13 (integrator complex subunit 13)
- RPS18 (ribosomal protein S18)
- RPL12 (ribosomal protein L12)
- MTREX (Mtr4 exosome RNA helicase)
- HEATR1 (HEAT repeat containing 1)
- NUDT21 (nudix hydrolase 21)
- POLR2B (RNA polymerase II subunit B)
- RSL1D1 (ribosomal L1 domain containing 1)
- POLA1 (DNA polymerase alpha 1, catalytic subunit)
- SRP72 (signal recognition particle 72)
- NUP155 (nucleoporin 155)
- IARS1 (isoleucyl-tRNA synthetase 1)
- RFWD3 (ring finger and WD repeat domain 3)
- TOPBP1 (DNA topoisomerase II binding protein 1)
- RPS8 (ribosomal protein S8)
- XPO1 (exportin 1)
- XPOT (exportin for tRNA)
- EEF1G (eukaryotic translation elongation factor 1 gamma)
- SET (SET nuclear proto-oncogene)
- NUP205 (nucleoporin 205)
- EIF2S3 (eukaryotic translation initiation factor 2 subunit gamma)
- EIF3M (eukaryotic translation initiation factor 3 subunit M)
- CCT8 (chaperonin containing TCP1 subunit 8)
- NDC1 (NDC1 transmembrane nucleoporin)
- UBA2 (ubiquitin like modifier activating enzyme 2)
- DHX9 (DExH-box helicase 9)
- CDC23 (cell division cycle 23)
- IMPDH2 (inosine monophosphate dehydrogenase 2)
- TFAM (transcription factor A, mitochondrial)
- RBMX (RNA binding motif protein X-linked)
- NUP153 (nucleoporin 153)
- NUP43 (nucleoporin 43)
- ABCE1 (ATP binding cassette subfamily E member 1)
- UTP14A (UTP14A small subunit processome component)
- RPL17 (ribosomal protein L17)
- NUP107 (nucleoporin 107)
- RPL6 (ribosomal protein L6)
- DDX21 (DExD-box helicase 21)
- RPS4X (ribosomal protein S4 X-linked)
- RPL19 (ribosomal protein L19)
- RPS24 (ribosomal protein S24)
- RPL7A (ribosomal protein L7a)
- CSE1L (chromosome segregation 1 like)
- RACK1 (receptor for activated C kinase 1)
- EEF1A1 (eukaryotic translation elongation factor 1 alpha 1)
- PPP1CC (protein phosphatase 1 catalytic subunit gamma)
- POLR1B (RNA polymerase I subunit B)
- GDI2 (GDP dissociation inhibitor 2)
- RPLP0 (ribosomal protein lateral stalk subunit P0)
- WDR36 (WD repeat domain 36)
- API5 (apoptosis inhibitor 5)
- GART (phosphoribosylglycinamide formyltransferase, phosphoribosylglycinamide synthetase, phosphoribosylaminoimidazole synthetase)
- TMPO (thymopoietin)
- EIF2A (eukaryotic translation initiation factor 2A)
- CPSF3 (cleavage and polyadenylation specific factor 3)
- G3BP1 (G3BP stress granule assembly factor 1)
- CLNS1A (chloride nucleotide-sensitive channel 1A)
- RPL7 (ribosomal protein L7)
- NACA (nascent polypeptide associated complex subunit alpha)
- RPS6 (ribosomal protein S6)
- SERBP1 (SERPINE1 mRNA binding protein 1)
- EIF4B (eukaryotic translation initiation factor 4B)
- HNRNPK (heterogeneous nuclear ribonucleoprotein K)
